GO term: C5L2 anaphylatoxin chemotactic receptor binding
Species: Gallus gallus
Database: Gene Ontology annotations
Description: Binding to a C5L2 anaphylatoxin chemotactic receptor.
Identifier: GO:0031715
Parent terms: is a C5a anaphylatoxin chemotactic receptor binding
Aspect: molecular function
Evidence codes: IEA electronic annotation

Genes annotated directly (1):
- A0A8V0X8L8: enables, IEA
